Organism: Canis lupus familiaris
Source: Gene Ontology annotations
Aspect: molecular function
Evidence codes: IEA electronic annotation

Genes annotated directly (2):
- KLRD1 (killer cell lectin like receptor D1): enables, IEA
- CTSH (cathepsin H): enables, IEA

GO term: HLA-A specific activating MHC class I receptor activity
Combining with a MHC class I molecule of the HLA-A subclass to mediate signaling that activates a lymphocyte.
Identifier: GO:0030108
Parent terms: is a activating MHC class I receptor activity
